Organism: Homo sapiens
Source: CellMarker 2.0
Tissue: Skin
Condition: normal

Marker genes (20):
- CD2 (CD2 molecule): experiment (PMID 33963011, 35192691)
- CD3: experiment (PMID 34363841, 34721382, 35003119); review (PMID 31596431)
- CD3D (CD3 delta subunit of T-cell receptor complex): experiment (PMID 31345789, 33053333, 34707088, 34912121, 35013299, 35192691, 35464471)
- CD3E (CD3 epsilon subunit of T-cell receptor complex): experiment (PMID 33963011, 34707088)
- CD3G (CD3 gamma subunit of T-cell receptor complex): experiment (PMID 34707088)
- CD44 (CD44 molecule (IN blood group)): experiment (PMID 9712055)
- CD69 (CD69 molecule): experiment (PMID 32035984)
- CTLA4 (cytotoxic T-lymphocyte associated protein 4): reported as CTLA-4; experiment (PMID 35013182)
- HAVCR2 (hepatitis A virus cellular receptor 2): experiment (PMID 35013182)
- IL13 (interleukin 13): experiment (PMID 33483337)
- IL2 (interleukin 2): reported as IL-2; experiment (PMID 9712055)
- IL2RA (interleukin 2 receptor subunit alpha): reported as CD25; experiment (PMID 9712055)
- ITGAE (integrin subunit alpha E): reported as CD103; experiment (PMID 32035984)
- LAG3 (lymphocyte activating 3): experiment (PMID 35013182)
- PDCD1 (programmed cell death 1): experiment (PMID 35013182)
- PTPRC (protein tyrosine phosphatase receptor type C): experiment (PMID 35192691)
- TIGIT (T cell immunoreceptor with Ig and ITIM domains): experiment (PMID 35013182)
- TNFRSF18 (TNF receptor superfamily member 18): experiment (PMID 32035984)
- TRAC (T cell receptor alpha constant): experiment (PMID 34912121)
- TRBC2 (T cell receptor beta constant 2): experiment (PMID 33053333)

Cell type: T cell, Skin
Cell Ontology: CL:0000084
Papers: Epithelial-Macrophage Crosstalk Initiates Sterile Inflammation in Embryonic Skin. Frontiers in immunology 2021 (PMID 34721382) | Single-cell transcriptome analysis of human skin identifies novel fibroblast subpopulation and enrichment of immune subsets in atopic dermatitis. The Journal of allergy and clinical immunology 2020 (PMID 32035984) | Rejection of H-Y disparate skin grafts by monospecific CD4+ Th1 and Th2 cells: no requirement for CD8+ T cells or B cells. Journal of immunology (Baltimore, Md. : 1950) 1998 (PMID 9712055) | Epigenomics and Single-cell Sequencing Define a Developmental Hierarchy in Langerhans Cell Histiocytosis. Cancer discovery 2019 (PMID 31345789) | Use of Tape Strips to Detect Immune and Barrier Abnormalities in the Skin of Children With Early-Onset Atopic Dermatitis. JAMA dermatology 2019 (PMID 31596431) | Second-Strand Synthesis-Based Massively Parallel scRNA-Seq Reveals Cellular States and Molecular Features of Human Inflammatory Skin Pathologies. Immunity 2020 (PMID 33053333) | Persistence of mature dendritic cells, T H 2A, and Tc2 cells characterize clinically resolved atopic dermatitis under IL-4Rα blockade. Science immunology 2021 (PMID 33483337) | Predicting anti-PD-1 responders in malignant melanoma from the frequency of S100A9+ monocytes in the blood. Journal for immunotherapy of cancer 2021 (PMID 33963011)
